HP_EEG_WITH_OCCIPITAL_EPILEPTIFORM_DISCHARGES
Homo sapiens, MSigDB 2026.2.Hs, Human Phenotype Ontology

EEG with occipital epileptiform discharges. Focal epileptiform EEG discharges recorded in the occipital region. [https://orcid.org/0000-0002-1735-8178]

Exact source: HP:0033720

Members (5):
- ZFHX3 (zinc finger homeobox 3)
- TFE3 (transcription factor binding to IGHM enhancer 3)
- TRIM8 (tripartite motif containing 8)
- POLG (DNA polymerase gamma, catalytic subunit)
- TBC1D2B (TBC1 domain family member 2B)
